# chondrocyte proliferation

Organism: Danio rerio
Source: Gene Ontology annotations
Aspect: biological process
Evidence codes: IEA electronic annotation; IMP mutant phenotype

The multiplication or reproduction of chondrocytes by cell division, resulting in the expansion of their population. A chondrocyte is a polymorphic cell that forms cartilage.

Genes annotated directly (3):
- mustn1a (musculoskeletal, embryonic nuclear protein 1a): involved in, IEA
- mustn1b (musculoskeletal, embryonic nuclear protein 1b): involved in, IEA
- wls (Wnt ligand secretion mediator): acts upstream of or within, IMP PMID:27908786

Identifier: GO:0035988
Synonyms: cartilage cell proliferation; chondrocyte cell proliferation
Parent terms: is a cell population proliferation
